glycosaminoglycan binding
Arabidopsis thaliana, Gene Ontology annotations

Binding to a glycan (polysaccharide) containing a substantial proportion of aminomonosaccharide residues.

Identifier: GO:0005539
Parent terms: is a carbohydrate derivative binding
Child terms with annotated genes: peptidoglycan binding (2)
Aspect: molecular function
Evidence codes: IPI physical interaction

Genes annotated directly (1):
- AT1G78850 (D-mannose binding lectin protein with Apple-like carbohydrate-binding domain-containing protein): enables, IPI with PAP26 PMID:30156702

Further genes annotated to more specific terms (2):
- LYM1 (lysm domain GPI-anchored protein 1 precursor)
- LYM3 (Peptidoglycan-binding LysM domain-containing protein)
